# positive regulation of peptidyl-tyrosine autophosphorylation

Organism: Mus musculus
Source: Gene Ontology annotations
Aspect: biological process
Evidence codes: IGI genetic interaction; ISO sequence orthology

Any process that activates or increases the frequency, rate or extent of peptidyl-tyrosine autophosphorylation.

Genes annotated directly (3):
- Ctnnd1 (catenin delta 1): acts upstream of or within, IGI with Src (has input Ctnnd1) PMID:17344476
- Nrg1 (neuregulin 1): involved in, ISO
- Iqgap1 (IQ motif containing GTPase activating protein 1): involved in, ISO

Identifier: GO:1900086
Synonyms: positive regulation of tyrosine autophosphorylation; up regulation of peptidyl-tyrosine autophosphorylation; up regulation of tyrosine autophosphorylation; up-regulation of peptidyl-tyrosine autophosphorylation; up-regulation of tyrosine autophosphorylation; upregulation of peptidyl-tyrosine autophosphorylation
Parent terms: is a positive regulation of protein autophosphorylation; is a positive regulation of peptidyl-tyrosine phosphorylation; is a regulation of peptidyl-tyrosine autophosphorylation
Regulates: positively regulates peptidyl-tyrosine autophosphorylation
